Organism: Mus musculus
Source: miEAA, miRBase Seed family mature

microRNAs (1):
mmu-miR-6899-5p

microRNA set: GCAGAAC
